SCF-dependent proteasomal ubiquitin-dependent protein catabolic process
Xenopus tropicalis, Gene Ontology annotations

The chemical reactions and pathways resulting in the breakdown of a protein or peptide by hydrolysis of its peptide bonds, initiated by the covalent attachment of ubiquitin, with ubiquitin-protein ligation catalyzed by an SCF (Skp1/Cul1/F-box protein) complex, and mediated by the proteasome.

Identifier: GO:0031146
Synonyms: SCF-dependent proteasomal ubiquitin-dependent protein breakdown; SCF-dependent proteasomal ubiquitin-dependent protein catabolism; SCF-dependent proteasomal ubiquitin-dependent protein degradation
Parent terms: is a proteasome-mediated ubiquitin-dependent protein catabolic process
Aspect: biological process
Evidence codes: IBA biological aspect of ancestor; IEA electronic annotation; ISS sequence or structural similarity

Genes annotated directly (5):
- ccnf (cyclin F): acts upstream of or within, ISS
- fbxl15 (F-box and leucine-rich repeat protein 15): acts upstream of or within, ISS | involved in, IBA
- fbxl5 (F-box and leucine-rich repeat protein 5): acts upstream of or within, ISS
- fbxo31 (F-box protein 31): acts upstream of or within, ISS | involved in, IBA
- fbxo9 (F-box protein 9): acts upstream of or within, ISS; IEA

Genes annotated directly: acts upstream of or within, IEA (4):
fbxl18, fbxl7, fbxw7, rbx1

Genes annotated directly: acts upstream of or within, IEA | involved in, IBA (5):
- cul1 (cullin 1)
- fbxl20 (F-box and leucine-rich repeat protein 20)
- fbxo38 (F-box protein 38)
- fbxo4 (F-box protein 4)
- XB5919442 (hypothetical protein LOC733811)

Genes annotated directly: involved in, IBA (10):
btrc, cul2, cul5, fbxl16, fbxo2, fbxo27, fbxo44, fbxw4, LOC100492437, nccrp1
